# NONHSAG038320

Organism: Homo sapiens
Source: miEAA, NPInter mature

microRNAs (6):
- hsa-miR-1197
- hsa-miR-216a-3p
- hsa-miR-431-5p
- hsa-miR-493-5p
- hsa-miR-582-3p
- hsa-miR-7-2-3p
